Organism: Caenorhabditis elegans
Source: Gene Ontology annotations
Aspect: biological process
Evidence codes: IBA biological aspect of ancestor; IEA electronic annotation; IMP mutant phenotype

Genes annotated directly (6):
- prdx-2 (Peroxiredoxin prdx-2): involved in, IBA
- sod-1 (Superoxide dismutase): involved in, IMP PMID:19282511; IBA
- sod-2 (Superoxide dismutase): involved in, IMP PMID:9353332
- sod-3 (Superoxide dismutase): involved in, IMP PMID:9353332
- sod-4 (Extracellular superoxide dismutase;Superoxide dismutase): involved in, IBA; IEA
- sod-5 (Superoxide dismutase): involved in, IBA

GO term: removal of superoxide radicals
Any process, acting at the cellular level, involved in removing superoxide radicals (O2-) from a cell or organism, e.g. by conversion to dioxygen (O2) and hydrogen peroxide (H2O2).
Identifier: GO:0019430
Synonyms: cellular detoxification of superoxide radicals; removal of O2-; removal of oxygen free radicals
Parent terms: is a superoxide metabolic process; is a cellular oxidant detoxification; part of cellular response to superoxide
